absent aortic valve cusps
Mus musculus, Mouse Genome Informatics, Mammalian Phenotype annotations of single-gene genotypes

absence of the three fibrous triangular components and associated flaps of the aortic valve

Identifier: MP:0010597
Synonyms: absent aortic cusps; absent aortic valve leaflets
Parent terms: is a abnormal aortic valve cusp morphology

Genes whose perturbation gives this phenotype (1):
- Nfatc1 (nuclear factor of activated T cells, cytoplasmic, calcineurin dependent 1): Nfatc1<tm1Glm>/Nfatc1<tm1Glm> PMID:9515964
